microRNA set: RP11-429J17.6
Species: Homo sapiens
Database: miEAA, NPInter mature

microRNAs (1):
- hsa-miR-106a-3p
